GO term: peptidyl-arginine omega-N-methylation
Species: Rattus norvegicus
Database: Gene Ontology annotations
Description: The addition of a methyl group onto a terminal nitrogen (omega nitrogen) atom of an arginine residue in a protein.
Identifier: GO:0035247
Parent terms: is a peptidyl-arginine N-methylation
Child terms with annotated genes: peptidyl-arginine methylation, to symmetrical-dimethyl arginine (1); peptidyl-arginine methylation, to asymmetrical-dimethyl arginine (1)
Aspect: biological process
Evidence codes: IDA direct assay

Genes annotated directly (1):
- Prmt1 (protein arginine methyltransferase 1): acts upstream of or within, IDA PMID:8663146

Further genes annotated to more specific terms (1):
- Ndufaf7 (NADH:ubiquinone oxidoreductase complex assembly factor 7)
